Organism: Homo sapiens
Source: Gene Ontology annotations
Aspect: cellular component
Evidence codes: IEA electronic annotation

Genes annotated directly: located in, IEA (8):
- CENPF (centromere protein F)
- EED (embryonic ectoderm development)
- EZH2 (enhancer of zeste 2 polycomb repressive complex 2 subunit)
- HNF1A (HNF1 homeobox A)
- HNRNPL (heterogeneous nuclear ribonucleoprotein L)
- HSF1 (heat shock transcription factor 1)
- PLCZ1 (phospholipase C zeta 1)
- TBP (TATA-box binding protein)

Further genes annotated to more specific terms (8):
AKAP8 CCNA2 DPPA3 METTL23 RIF1 SLC2A1 STPG4 TET3

GO term: pronucleus
The nucleus of either the ovum or the spermatozoon following fertilization. Thus, in the fertilized ovum, there are two pronuclei, one originating from the ovum, the other from the spermatozoon that brought about fertilization; they approach each other, but do not fuse until just before the first cleavage, when each pronucleus loses its membrane to release its contents.
Identifier: GO:0045120
Parent terms: is a nucleus
Child terms with annotated genes: female pronucleus (9); male pronucleus (6)
